GO term: inward rectifier potassium channel activity
Species: Bos taurus
Database: Gene Ontology annotations
Description: Enables the transmembrane transfer of a potassium ion by an inwardly-rectifying voltage-gated channel. An inwardly rectifying current-voltage relation is one where at any given driving force the inward flow of K+ ions exceeds the outward flow for the opposite driving force. The inward-rectification is due to a voltage-dependent block of the channel pore by a specific ligand or ligands, and as a result the macroscopic conductance depends on the difference between membrane voltage and the K+ equilibrium potential rather than on membrane voltage itself.
Identifier: GO:0005242
Synonyms: Kir channel activity
Parent terms: is a voltage-gated potassium channel activity; is a ligand-gated monoatomic cation channel activity
Child terms with annotated genes: ATP-activated inward rectifier potassium channel activity (2); G-protein activated inward rectifier potassium channel activity (4)
Aspect: molecular function
Evidence codes: IBA biological aspect of ancestor; IDA direct assay; IEA electronic annotation; ISS sequence or structural similarity

Genes annotated directly (8):
- KCNH7 (potassium voltage-gated channel subfamily H member 7): enables, IBA; IEA
- KCNJ12 (potassium inwardly rectifying channel subfamily J member 12): contributes to, IBA | enables, IEA; ISS
- KCNJ13 (potassium inwardly rectifying channel subfamily J member 13): contributes to, IBA | enables, IEA; ISS
- KCNJ14 (potassium inwardly rectifying channel subfamily J member 14): contributes to, IBA | enables, IEA
- KCNJ2 (potassium inwardly rectifying channel subfamily J member 2): enables, IDA PMID:10967048; IDA PMID:9202161; IEA; ISS
- KCNJ3 (potassium inwardly rectifying channel subfamily J member 3): contributes to, IBA; IEA | enables, IEA
- KCNJ4 (potassium inwardly rectifying channel subfamily J member 4): contributes to, IBA | enables, IEA
- KCNJ5 (potassium inwardly rectifying channel subfamily J member 5): contributes to, IBA; IEA | enables, IEA; ISS

Genes annotated directly: enables, IEA (11):
- KCNH2 (potassium voltage-gated channel subfamily H member 2)
- KCNH3 (potassium voltage-gated channel subfamily H member 3)
- KCNJ1 (potassium inwardly rectifying channel subfamily J member 1)
- KCNJ10 (potassium inwardly rectifying channel subfamily J member 10)
- KCNJ11 (potassium inwardly rectifying channel subfamily J member 11)
- KCNJ15 (potassium inwardly rectifying channel subfamily J member 15)
- KCNJ16 (potassium inwardly rectifying channel subfamily J member 16)
- KCNJ6 (potassium inwardly rectifying channel subfamily J member 6)
- KCNJ8 (potassium inwardly rectifying channel subfamily J member 8)
- KCNJ9 (potassium inwardly rectifying channel subfamily J member 9)
- KCNN3 (potassium calcium-activated channel subfamily N member 3)
